IRF4 (interferon regulatory factor 4)
Homo sapiens, DoRothEA

Confidence scale: A (highest, curated) to E (lowest, predicted from motifs or co-expression)

Confidence C, negative mode of regulation (1):
- CD68 (CD68 molecule)

Confidence C, positive mode of regulation (67):
SORL1, KBTBD8, ELF4, CYTIP, SP100, ZNF365, SP140, JAK1, ITGB7, PBX1, KALRN, SORBS1, ZEB1, ELMO1, SMARCA2, PPP2R5C, JARID2, CCDC88C, CFLAR, CTSC, GRAMD2B, IL16, RAPGEF6, RABGAP1L, TXNDC11,
PIK3AP1, FCER2, CAST, DIS3L2, SAMD4A, POU2AF1, DOCK10, TCF4, TENM4, LPP, TENM2, BLK, PTK2B, SLAMF7, NIBAN1, DGKG, ERN1, PEAK1, CYTH1, IGF1R, NFKBIZ, KLHL6, MGLL, IKZF3, AHCYL2,
NLRC5, CTNND2, RTN4, CIITA, CDYL, RHOH, OSBPL3, ARHGAP24, PLXNC1, IKZF1, DTNB, AFF1, SMG6, FCRL5, GDI2, KSR1, PIEZO2
